negative regulation of appetite by leptin-mediated signaling pathway
Rattus norvegicus, Gene Ontology annotations

The series of molecular signals initiated by leptin binding to its receptor on the surface of a cell, which reduces appetite, the desire or physical craving for food.

Identifier: GO:0038108
Synonyms: inhibition of appetite by leptin signaling; negative regulation of appetite by leptin-mediated signalling pathway; reduction of appetite by leptin-mediated signaling; suppression of appetite by leptin-mediated signaling pathway
Parent terms: is a negative regulation of appetite; is a leptin-mediated signaling pathway
Aspect: biological process
Evidence codes: IBA biological aspect of ancestor; IDA direct assay; IEA electronic annotation; ISO sequence orthology

Genes annotated directly (4):
- Bbs2 (Bardet-Biedl syndrome 2): involved in, ISO
- Lep (leptin): involved in, IDA PMID:11677594; IBA
- Bbs4 (Bardet-Biedl syndrome 4): involved in, IEA; ISO
- Mkks (MKKS centrosomal shuttling protein): involved in, ISO
